# histone H3K18 ubiquitin ligase activity

Organism: Canis lupus familiaris
Source: Gene Ontology annotations
Aspect: molecular function
Evidence codes: IEA electronic annotation

Catalysis of the transfer of a ubiquitin molecule to histone 3 at the lysine-18 residue.

Genes annotated directly (1):
- UHRF1 (ubiquitin like with PHD and ring finger domains 1): enables, IEA

Identifier: GO:0140248
Parent terms: is a histone H3 ubiquitin ligase activity
